Compound: (R)-Rolipram
Species: Homo sapiens
Database: Probes & Drugs

Targets (12):
- CYP3A4 (cytochrome P450 family 3 subfamily A member 4): biochemical pActivity 4.8
- CYP1A2 (cytochrome P450 family 1 subfamily A member 2): biochemical pActivity 5.45
- PDE4D (phosphodiesterase 4D): biochemical pActivity 7.3
- PDE4B (phosphodiesterase 4B): biochemical pActivity 7.3
- ALOX15 (arachidonate 15-lipoxygenase): biochemical pActivity 4.85
- ALDH1A1 (aldehyde dehydrogenase 1 family member A1): biochemical pActivity 4.4
- PDE4C (phosphodiesterase 4C): biochemical pActivity 7.3
- PDE4A (phosphodiesterase 4A): biochemical pActivity 7.3
- LMNA (lamin A/C): biochemical pActivity 8.7
- LEF: biochemical pActivity 4.9
- MAPT (microtubule associated protein tau): biochemical pActivity 5.45
- CREBBP (CREB binding lysine acetyltransferase): biochemical pActivity 7.42
